abnormal microglial cell physiology
Mus musculus, Mouse Genome Informatics, Mammalian Phenotype annotations of single-gene genotypes

any functional anomaly of the small, migratory, phagocytic, interstitial cells derived from myeloid progenitor cells and found in the parenchyma of the central nervous system; microglia are scavengers, engulfing dead cells and other debris, and in Alzheimer's disease, microglia are found associated with dying nerve cells and amyloid plaques

Identifier: MP:0003691
Parent terms: is a abnormal macrophage physiology; is a abnormal glial cell physiology
Child terms with annotated genes: abnormal microglial cell chemotaxis (2); abnormal microglial cell activation (30)

Genes whose perturbation gives this phenotype (31):
- Aqp4 (aquaporin 4): Aqp4<tm1.1Mysi>/Aqp4<tm1.1Mysi> PMID:23428384
- Atm (ataxia telangiectasia mutated): Atm<tm1Bal>/Atm<tm1Bal> PMID:9356511
- C9orf72 (C9orf72, member of C9orf72-SMCR8 complex): C9orf72<em5Lutzy>/C9orf72<em5Lutzy>
- Ccl2 (C-C motif chemokine ligand 2): Ccl2<tm1Rol>/Ccl2<tm1Rol> PMID:17301181
- Ccr2 (C-C motif chemokine receptor 2): Ccr2<tm1Ifc>/Ccr2<tm1Ifc> PMID:11591787; Ccr2<tm1Ifc>/Ccr2<tm1Ifc> PMID:17351623
- Cd200 (CD200 molecule): Cd200<tm1Jods>/Cd200<tm1Jods> PMID:11099416
- Cd36 (CD36 molecule): Cd36<tm1Frm>/Cd36<tm1Frm> PMID:17537546
- Clcn2 (chloride channel, voltage-sensitive 2): Clcn2<tm1Tjj>/Clcn2<tm1Tjj> PMID:17567819
- Clcn3 (chloride channel, voltage-sensitive 3): Clcn3<tm1Tjj>/Clcn3<tm1Tjj> PMID:11182090
- Cx3cr1 (C-X3-C motif chemokine receptor 1): Cx3cr1<tm1Litt>/Cx3cr1<tm1Litt> PMID:16732273
- Dock3 (dedicator of cyto-kinesis 3): Dock3<tm1Dasc>/Dock3<tm1Dasc> PMID:19129390
- Egr1 (early growth response 1): Egr1<tm1Jmi>/Egr1<tm1Jmi> PMID:18208539
- Eif2b5 (eukaryotic translation initiation factor 2B, subunit 5 epsilon): Eif2b5<tm1Itl>/Eif2b5<tm1Itl> PMID:23056417
- Grn (granulin): Grn<tm1.1Aidi>/Grn<tm1.1Aidi> PMID:20026663
- Idua (iduronidase, alpha-L): Idua<tm1Efn>/Idua<tm1Efn> PMID:12576554
- Ifnb1 (interferon beta 1, fibroblast): Ifnb1<tm1Tl>/Ifnb1<tm1Tl> PMID:12707359
- Il6 (interleukin 6): Il6<tm1Mur>/Il6<tm1Mur> PMID:12957371
- Kcnk13 (potassium channel, subfamily K, member 13): Kcnk13<em1(IMPC)H>/Kcnk13<em1(IMPC)H> PMID:29290552
- Lep (leptin): Lep<ob>/Lep<ob> PMID:12107823
- Lyn (Lyn proto-oncogene, Src family tyrosine kinase): Lyn<tm1Sor>/Lyn<tm1Sor> PMID:12239221
- Myd88 (myeloid differentiation primary response gene 88): Myd88<tm1.1Defr>/Myd88<tm1.1Defr> PMID:26136579
- Parp1 (poly (ADP-ribose) polymerase family, member 1): Parp1<tm1Zqw>/Parp1<tm1Zqw> PMID:15699164
- Plat (plasminogen activator, tissue): Plat<tm1Mlg>/Plat<tm1Mlg> PMID:19147818
- Plg (plasminogen): Plg<tm1Jld>/Plg<tm1Jld> PMID:17301181
- Psap (prosaposin): Psap<tm1Ggb>/Psap<tm1Ggb> PMID:17353235; Psap<tm1Juma>/Psap<tm1Juma> PMID:17353235
- Pten (phosphatase and tensin homolog): Pten<tm1Engc>/Pten<tm1Engc> PMID:24470394
- Ptger2 (prostaglandin E receptor 2 (subtype EP2)): Ptger2<tm1Brey>/Ptger2<tm1Brey> PMID:15793296
- Rhbdf2 (rhomboid 5 homolog 2): Rhbdf2<tm1Mak>/Rhbdf2<tm1Mak> PMID:25918388
- Ticam1 (TIR domain containing adaptor molecule 1): Ticam1<tm1Aki>/Ticam1<tm1Aki> PMID:22649252
- Tlr4 (toll-like receptor 4): Tlr4<Lps-d>/Tlr4<Lps-d> PMID:15879150
- Trem2 (triggering receptor expressed on myeloid cells 2): Trem2<tm1(KOMP)Vlcg>/Trem2<tm1(KOMP)Vlcg> PMID:28077724

Further genes annotated to more specific terms (31):
Acsl6, Adcyap1, Ccl3, Ccr5, Cln3, Cyp4v3, Dock10, Fam76b, Gpr101, Il1r1, Man2c1, Matr3, Mfsd2a, Mirc40, Ndrg2, Neil3, Npc1, Nr1h2, Pcare, Ppt1, Prcd, Prph2, Ptgdr, Ptpn6, Rsph9,
Sarm1, Ss18l1, Susd4, Tlr2, Tnfaip3, Vps54
